retrograde protein transport, ER to cytosol
Xenopus tropicalis, Gene Ontology annotations

The directed movement of unfolded or misfolded proteins from the endoplasmic reticulum to the cytosol through the translocon.

Identifier: GO:0030970
Synonyms: protein dislocation from ER; protein retrotranslocation, ER to cytosol; retrograde protein transport, endoplasmic reticulum to cytosol
Parent terms: is a protein transport; part of ERAD pathway
Aspect: biological process
Evidence codes: IBA biological aspect of ancestor; IEA electronic annotation

Genes annotated directly (1):
- ufd1 (ubiquitin recognition factor in ER associated degradation 1): acts upstream of or within, IEA

Genes annotated directly: involved in, IBA (5):
os9, vcp, erlec1, afg2b, selenos
